# FOXP1 (forkhead box P1) (part 1 of 8)

Organism: Homo sapiens
Source: GTRD 20.06
Method: at least one ChIP-seq meta-cluster of the factor in the promoter, -1000 to +100 bp from the transcription start site

Bound genes (21033):
A1BG, A1BG-AS1, A1CF, A2M, A2M-AS1, A2ML1, A2MP1, AAAS, AACS, AADAC, AADACP1, AADAT, AAGAB, AAK1, AAMDC, AAMP, AANAT, AAR2, AARS1, AARS2, AARSD1, AASDH, AASDHPPT, AASS, AATBC,
AATF, ABALON, ABAT, ABCA1, ABCA10, ABCA11P, ABCA15P, ABCA17P, ABCA2, ABCA3, ABCA4, ABCA5, ABCA6, ABCA7, ABCA8, ABCA9, ABCA9-AS1, ABCB1, ABCB10, ABCB6, ABCB7, ABCB8, ABCB9, ABCC1, ABCC10,
ABCC12, ABCC2, ABCC3, ABCC4, ABCC5, ABCC5-AS1, ABCD1, ABCD2, ABCD3, ABCD4, ABCE1, ABCE1P1, ABCF1, ABCF2, ABCF3, ABCG1, ABCG2, ABHD1, ABHD10, ABHD11, ABHD12, ABHD13, ABHD14A, ABHD14A-ACY1, ABHD14B,
ABHD15, ABHD16A, ABHD17A, ABHD17B, ABHD17C, ABHD18, ABHD2, ABHD3, ABHD4, ABHD5, ABHD6, ABHD8, ABI1, ABI2, ABI3, ABITRAM, ABL1, ABL2, ABLIM1, ABLIM2, ABLIM3, ABR, ABRACL, ABRAXAS1, ABRAXAS2,
ABT1, ABTB1, ABTB2, ABTB3, AC001226.1, AC002064.2, AC002128.2, AC002310.2, AC002310.4, AC002347.2, AC002375.1, AC002456.1, AC002470.1, AC002480.1, AC002511.1, AC002551.1, AC002553.1, AC003009.1, AC003102.1, AC003682.1, AC003685.1, AC003991.1, AC004053.1, AC004054.1, AC004069.1,
AC004080.2, AC004148.1, AC004156.1, AC004232.1, AC004233.1, AC004233.2, AC004241.4, AC004263.1, AC004466.2, AC004492.1, AC004494.1, AC004597.1, AC004706.1, AC004771.3, AC004771.4, AC004803.1, AC004817.1, AC004817.3, AC004825.2, AC004828.1, AC004830.2, AC004832.4, AC004839.2, AC004852.2, AC004895.1,
AC004908.2, AC004930.1, AC004975.2, AC005005.3, AC005225.2, AC005229.4, AC005256.1, AC005261.2, AC005280.1, AC005288.1, AC005332.1, AC005332.4, AC005342.1, AC005342.2, AC005344.1, AC005381.1, AC005486.1, AC005519.1, AC005523.1, AC005537.1, AC005540.1, AC005580.1, AC005606.2, AC005614.1, AC005618.1,
AC005625.1, AC005632.3, AC005674.2, AC005696.1, AC005696.2, AC005726.1, AC005740.4, AC005753.1, AC005757.1, AC005759.1, AC005774.2, AC005785.1, AC005786.2, AC005828.4, AC005899.6, AC005899.8, AC005908.2, AC005920.1, AC005921.2, AC005972.1, AC005972.3, AC005999.1, AC006026.3, AC006058.3, AC006111.1,
AC006111.2, AC006111.3, AC006116.6, AC006237.1, AC006238.1, AC006296.2, AC006299.1, AC006305.1, AC006441.1, AC006441.3, AC006449.6, AC006460.1, AC006483.2, AC006504.7, AC006511.4, AC006581.1, AC006960.3, AC006974.1, AC006994.2, AC007029.1, AC007114.2, AC007250.1, AC007314.1, AC007375.3, AC007384.1,
AC007405.3, AC007491.1, AC007496.1, AC007513.1, AC007529.2, AC007556.1, AC007563.2, AC007601.2, AC007610.2, AC007637.1, AC007656.2, AC007663.3, AC007686.3, AC007731.3, AC007780.1, AC007834.1, AC007881.2, AC007881.3, AC007923.4, AC007938.2, AC007950.2, AC007952.4, AC007991.3, AC008060.2, AC008060.4,
AC008115.3, AC008147.2, AC008269.1, AC008406.3, AC008438.2, AC008440.3, AC008443.4, AC008494.3, AC008522.1, AC008537.2, AC008569.1, AC008572.1, AC008592.2, AC008601.1, AC008608.2, AC008641.1, AC008652.1, AC008655.2, AC008667.1, AC008667.3, AC008667.4, AC008686.1, AC008703.1, AC008734.2, AC008735.2,
AC008738.1, AC008738.6, AC008750.5, AC008760.2, AC008763.1, AC008764.6, AC008764.7, AC008799.2, AC008870.1, AC008875.1, AC008897.2, AC008906.1, AC008906.2, AC008982.2, AC009041.1, AC009086.2, AC009087.1, AC009093.4, AC009095.1, AC009097.2, AC009097.3, AC009097.4, AC009118.2, AC009126.1, AC009127.1,
AC009133.2, AC009133.4, AC009163.7, AC009229.2, AC009269.5, AC009271.1, AC009292.2, AC009309.1, AC009320.1, AC009403.2, AC009464.1, AC009468.2, AC009478.1, AC009495.3, AC009509.2, AC009511.1, AC009511.2, AC009522.1, AC009542.1, AC009560.1, AC009570.1, AC009654.1, AC009686.1, AC009720.1, AC009779.5,
AC009812.1, AC009831.1, AC009902.3, AC009950.1, AC009961.1, AC010198.1, AC010201.1, AC010205.1, AC010247.2, AC010261.1, AC010271.2, AC010273.2, AC010273.3, AC010319.3, AC010319.5, AC010320.3, AC010325.2, AC010327.5, AC010328.1, AC010333.3, AC010335.1, AC010336.1, AC010336.2, AC010445.1, AC010451.2,
AC010504.1, AC010542.2, AC010547.2, AC010632.2, AC010654.1, AC010719.1, AC010735.2, AC010761.2, AC010761.5, AC010761.6, AC010768.2, AC010894.3, AC010913.1, AC010973.2, AC010976.1, AC010980.1, AC010997.5, AC011257.1, AC011337.1, AC011352.1, AC011352.3, AC011374.1, AC011445.1, AC011445.2, AC011450.1,
AC011455.1, AC011462.2, AC011462.4, AC011466.1, AC011466.3, AC011468.5, AC011491.3, AC011498.1, AC011500.3, AC011601.1, AC011700.1, AC011731.1, AC011747.2, AC011753.2, AC011773.1, AC011815.1, AC011815.2, AC011816.2, AC011840.3, AC011840.4, AC011933.4, AC012038.2, AC012081.1, AC012150.1, AC012186.2,
AC012291.2, AC012306.2, AC012313.7, AC012313.9, AC012321.1, AC012358.3, AC012366.1, AC012368.1, AC012409.1, AC012456.2, AC012485.1, AC012508.2, AC012557.2, AC012615.1, AC012615.4, AC012676.3, AC013391.2, AC013394.1, AC013403.2, AC013437.1, AC013546.1, AC013549.3, AC013553.4, AC013565.3, AC013726.1,
AC015674.1, AC015712.1, AC015726.2, AC015795.1, AC015802.1, AC015802.3, AC015802.4, AC015802.5, AC015813.1, AC015819.2, AC015849.2, AC015849.4, AC015909.4, AC015912.3, AC015936.2, AC015961.2, AC015967.1, AC016027.1, AC016168.1, AC016257.1, AC016383.1, AC016394.2, AC016405.2, AC016588.1, AC016738.1,
AC016745.2, AC016773.1, AC016831.1, AC016876.3, AC017067.1, AC017083.1, AC017083.2, AC017100.1, AC017104.1, AC017104.3, AC018450.1, AC018521.2, AC018521.3, AC018607.1, AC018638.7, AC018653.1, AC018693.1, AC018761.2, AC018761.3, AC018767.1, AC019080.5, AC019131.1, AC019197.1, AC020594.1, AC020656.1,
AC020656.2, AC020658.5, AC020659.2, AC020743.1, AC020765.2, AC020891.2, AC020909.3, AC020910.2, AC020910.5, AC020922.4, AC020931.1, AC020978.3, AC020978.4, AC020978.5, AC021016.3, AC021087.4, AC021188.1, AC021242.3, AC021483.2, AC021491.1, AC021594.2, AC021678.2, AC021979.1, AC022007.1, AC022098.2,
AC022098.4, AC022146.2, AC022154.1, AC022182.1, AC022364.1, AC022400.4, AC022467.1, AC022498.1, AC022509.3, AC022509.4, AC022511.1, AC022613.2, AC022634.2, AC022706.1, AC022726.2, AC022778.1, AC022784.3, AC022784.6, AC022916.1, AC022929.2, AC022973.4, AC023034.2, AC023300.1, AC023302.1, AC023389.1,
AC023509.3, AC023510.1, AC023510.2, AC023632.6, AC023669.1, AC023794.5, AC023794.6, AC023906.3, AC023983.2, AC024267.3, AC024267.6, AC024361.3, AC024451.4, AC024575.1, AC024581.1, AC024610.2, AC024909.1, AC025031.3, AC025031.4, AC025048.1, AC025162.2, AC025165.5, AC025187.1, AC025257.1, AC025259.1,
AC025262.1, AC025271.3, AC025287.2, AC025300.1, AC025423.4, AC025437.4, AC025465.2, AC025580.3, AC025766.1, AC025822.2, AC026124.2, AC026191.1, AC026202.2, AC026202.3, AC026336.3, AC026347.1, AC026401.1, AC026401.2, AC026458.2, AC026464.2, AC026470.2, AC026471.1, AC026583.1, AC026691.1, AC026726.1,
AC026770.1, AC026803.1, AC026803.2, AC026991.1, AC027018.1, AC027031.2, AC027277.2, AC027288.1, AC027307.3, AC027373.1, AC027514.2, AC027601.3, AC027601.4, AC027644.3, AC027682.3, AC027682.4, AC027682.6, AC027763.2, AC027796.1, AC027801.1, AC027808.2, AC034102.3, AC034102.6, AC037450.1, AC037487.2,
AC040170.1, AC040914.1, AC044849.1, AC048341.2, AC048344.4, AC048383.1, AC051619.6, AC051619.8, AC053503.5, AC055716.3, AC055717.2, AC055811.3, AC058791.1, AC062004.1, AC062015.1, AC062032.1, AC063944.3, AC063962.1, AC064801.1, AC064807.3, AC064836.3, AC064852.1, AC067747.1, AC067750.1, AC067751.1,
AC067817.1, AC067930.1, AC067930.3, AC068051.1, AC068112.1, AC068134.2, AC068189.1, AC068205.2, AC068234.3, AC068295.1, AC068389.2, AC068418.1, AC068473.5, AC068580.1, AC068599.1, AC068672.1, AC068675.1, AC068724.1, AC068768.1, AC068790.6, AC068831.6, AC068898.1, AC068987.2, AC068987.3, AC069185.1,
AC069213.1, AC069234.2, AC069307.1, AC069503.1, AC073046.1, AC073263.2, AC073283.2, AC073288.2, AC073314.1, AC073323.1, AC073359.2, AC073389.1, AC073517.1, AC073842.2, AC073896.4, AC073957.1, AC073957.2, AC074032.1, AC074044.1, AC074050.2, AC074212.1, AC074286.1, AC074327.1, AC076968.1, AC078778.1,
AC078802.1, AC078846.1, AC078850.2, AC078852.2, AC078880.1, AC078883.2, AC078909.2, AC078929.1, AC078962.3, AC079171.1, AC079174.1, AC079305.1, AC079305.3, AC079336.1, AC079336.4, AC079414.3, AC079447.1, AC079610.1, AC079866.2, AC079949.1, AC079949.2, AC080013.5, AC080078.1, AC080129.1, AC083843.2,
AC083880.1, AC083900.1, AC084018.1, AC084018.2, AC084024.3, AC084082.1, AC084117.1, AC084125.1, AC084125.3, AC084357.2, AC084781.2, AC084824.5, AC084864.1, AC084871.1, AC084876.1, AC087190.3, AC087222.1, AC087239.1, AC087241.4, AC087276.2, AC087280.2, AC087286.4, AC087289.2, AC087289.5, AC087388.1,
AC087392.5, AC087393.2, AC087518.1, AC087521.3, AC087612.1, AC087623.1, AC087623.2, AC087721.1, AC087749.2, AC087752.3, AC087854.1, AC089999.2, AC090206.1, AC090229.1, AC090340.1, AC090360.1, AC090398.1, AC090409.1, AC090506.1, AC090527.3, AC090559.2, AC090607.5, AC090617.1, AC090630.1, AC090692.1,
AC090791.1, AC090826.2, AC090844.2, AC090912.1, AC090922.1, AC090948.1, AC090948.2, AC090957.1, AC090970.2, AC091045.1, AC091053.2, AC091062.1, AC091132.2, AC091133.3, AC091153.4, AC091180.5, AC091212.1, AC091271.1, AC091493.1, AC091544.7, AC091564.2, AC091564.6, AC091769.2, AC091820.2, AC091917.1,
AC091917.3, AC091965.1, AC091979.2, AC092068.1, AC092068.2, AC092117.1, AC092120.1, AC092142.2, AC092143.2, AC092155.1, AC092279.1, AC092295.1, AC092325.1, AC092338.1, AC092431.1, AC092468.1, AC092546.1, AC092574.2, AC092620.2, AC092653.1, AC092667.1, AC092674.1, AC092675.1, AC092675.2, AC092687.2,
AC092720.1, AC092757.3, AC092802.2, AC092807.3, AC092941.2, AC092944.1, AC093010.2, AC093152.1, AC093249.2, AC093424.1, AC093484.2, AC093484.4, AC093503.1, AC093503.2, AC093512.1, AC093620.1, AC093627.3, AC093689.1, AC093702.1, AC093833.1, AC093865.1, AC093904.1, AC093904.4, AC093911.1, AC096536.2,
AC096631.1, AC096642.1, AC096669.1, AC096708.2, AC096920.1, AC097372.1, AC097487.1, AC097634.2, AC097639.1, AC097641.2, AC098614.1, AC098828.2, AC098850.2, AC098934.4, AC099329.1, AC099343.2, AC099508.1, AC099509.2, AC099518.6, AC099524.1, AC099541.1, AC099684.3, AC099811.5, AC100778.1, AC100778.3,
AC100791.2, AC100793.2, AC100810.3, AC100830.2, AC100835.1, AC102941.1, AC103591.3, AC103681.2, AC103702.1, AC103724.3, AC103808.1, AC103843.1, AC103858.1, AC103925.1, AC103952.1, AC104036.1, AC104123.1, AC104135.1, AC104187.1, AC104389.5, AC104411.1, AC104461.1, AC104472.1, AC104506.1, AC104521.1,
AC104534.1, AC104564.2, AC104564.3, AC104640.1, AC104662.2, AC104695.3, AC104695.4, AC104982.2, AC104984.2, AC104985.2, AC105020.6, AC105105.1, AC105105.3, AC105137.2, AC105150.1, AC105265.4, AC105275.2, AC105429.1, AC105935.1, AC106028.2, AC106732.1, AC106739.1, AC106745.1, AC106789.1, AC106874.1,
AC106895.1, AC107081.2, AC107884.2, AC107982.2, AC108002.1, AC108134.2, AC108448.1, AC108463.2, AC108488.1, AC108751.4, AC108868.2, AC109322.1, AC110058.1, AC110285.6, AC110769.2, AC111149.2, AC111170.1, AC111182.1, AC111194.1, AC111198.1, AC112219.2, AC112220.2, AC112236.2, AC112907.3, AC113143.1,
AC113189.1, AC113391.1, AC113398.2, AC114271.1, AC114401.1, AC114730.1, AC114760.2, AC114803.1, AC114939.1, AC114956.1, AC114956.3, AC115618.1, AC116025.2, AC116036.2, AC116366.1, AC116447.1, AC116903.1, AC117394.2, AC117503.1, AC118553.1, AC118658.1, AC118754.2, AC118755.2, AC119396.1, AC119424.1,
AC119427.1, AC119800.1, AC120024.1, AC120042.3, AC120498.10, AC120498.9, AC121338.2, AC121757.1, AC121761.2, AC121764.1, AC122688.2, AC123595.1, AC124067.4, AC124276.1, AC124861.1, AC125494.1, AC125603.1, AC125613.1, AC126696.1, AC126773.6, AC127002.2, AC127024.2, AC127024.5, AC127496.2, AC127496.4,
AC127496.6, AC128687.2, AC128709.1, AC128709.3, AC129492.2, AC130324.3, AC130343.2, AC130371.1, AC130404.1, AC130650.1, AC130651.1, AC131235.3, AC131254.2, AC131391.1, AC131971.1, AC132825.3, AC132872.1, AC132872.3, AC133065.1, AC133106.1, AC133550.3, AC133552.5, AC133919.1, AC133919.2, AC133961.1,
AC134043.2, AC134312.6, AC134349.1, AC134682.1, AC134772.1, AC135048.2, AC135048.3, AC135050.5, AC135178.4, AC135457.1, AC135507.1, AC135782.2, AC135782.3, AC136431.1, AC136475.3, AC136475.5, AC136475.7, AC137579.1, AC137590.2, AC137630.3, AC137834.2, AC138028.6, AC138123.1, AC138466.1, AC138512.1,
AC139530.1, AC140725.1, AC142472.1, AC144450.1, AC144836.1, AC145124.1, AC145207.1, AC145207.7, AC145285.2, AC145285.3, AC145285.6, AC147067.1, AC211433.2, AC211476.2, AC233992.1, AC233992.3, AC234775.3, AC239799.1, AC239800.2, AC239868.3, AC242426.2, AC242426.3, AC243547.2, AC243571.2, AC243585.2,
AC243829.1, AC243967.3, AC244453.2, AC245014.3, AC245052.1, AC245140.2, AC245884.8, AC246785.3, AC254629.1, AC254633.1, ACAA1, ACAA2, ACACA, ACACB, ACAD10, ACAD11, ACAD8, ACAD9, ACADM, ACADS, ACADSB, ACADVL, ACAP1, ACAP2, ACAP3,
ACAT1, ACAT2, ACBD3, ACBD4, ACBD5, ACBD7, ACCS, ACD, ACE, ACE2, ACE2-DT, ACE3P, ACER2, ACER3, ACHE, ACIN1, ACKR2, ACKR3, ACKR4, ACKR5, ACLY, ACMSD, ACO1, ACO2, ACOD1,
ACOT1, ACOT13, ACOT2, ACOT6, ACOT7, ACOT8, ACOT9, ACOX1, ACOX2, ACOX3, ACOXL, ACOXL-AS1, ACP1, ACP2, ACP3, ACP6, ACRBP, ACSBG2, ACSF2, ACSF3, ACSL1, ACSL3, ACSL4, ACSL5, ACSL6,
ACSL6-AS1, ACSM1, ACSM2B, ACSM3, ACSM5, ACSS1, ACSS2, ACSS3, ACTA2, ACTB, ACTG1, ACTG1P19, ACTG1P25, ACTG2, ACTL6A, ACTL6B, ACTL8, ACTMAP, ACTN1, ACTN1-DT, ACTN3, ACTN4, ACTR10, ACTR1A, ACTR1B,
ACTR2, ACTR3, ACTR3B, ACTR3C, ACTR5, ACTR6, ACTR8, ACVR1, ACVR1B, ACVR1C, ACVR2A, ACVR2B, ACVR2B-AS1, ACY1, ACY3, ACYP1, ACYP2, AD000671.3, ADA, ADA2, ADAD1, ADAD2-AS1, ADAM10, ADAM11, ADAM15,
ADAM17, ADAM19, ADAM22, ADAM23, ADAM28, ADAM29, ADAM33, ADAM9, ADAMTS1, ADAMTS10, ADAMTS13, ADAMTS17, ADAMTS18, ADAMTS3, ADAMTS6, ADAMTS7, ADAMTS7P4, ADAMTSL3, ADAMTSL4, ADAMTSL5, ADAP1, ADAP2, ADAR, ADARB1, ADAT1,
ADAT2, ADAT3, ADCK2, ADCK5, ADCY10, ADCY2, ADCY6, ADCY6-DT, ADCY7, ADCYAP1R1, ADD1, ADD2, ADD3, ADD3-AS1, ADGB, ADGB-DT, ADGRA1, ADGRA2, ADGRA3, ADGRB2, ADGRB3, ADGRD1, ADGRD2, ADGRE2, ADGRE3,
ADGRE5, ADGRF3, ADGRG1, ADGRG3, ADGRG4, ADGRG5, ADGRG6, ADGRG7, ADGRL1, ADGRL1-AS1, ADGRL2, ADGRL4, ADH4, ADH5, ADH6, ADH7, ADHFE1, ADI1, ADIPOR1, ADIPOR2, ADIRF, ADISSP, ADK, ADM, ADM5,
ADNP, ADO, ADORA2A, ADORA3, ADPGK, ADPGK-AS1, ADPRHL1, ADPRM, ADPRS, ADRA1A, ADRA1B, ADRA1D, ADRA2A, ADRA2B, ADRB1, ADRM1, ADSL, ADSS1, ADSS2, ADTRP, AEBP1, AEBP2, AEN, AF038458.2, AF106564.1,
AF107885.2, AF111167.1, AF127936.1, AF129075.1, AF129075.2, AF129408.1, AF213884.3, AF287957.1, AFAP1, AFAP1L1, AFDN, AFF1, AFF3, AFF4, AFF4-DT, AFG1L, AFG2A, AFG2B, AFG3L1P, AFG3L2, AFMID, AFP, AFTPH, AGA, AGAP1,
AGAP1-IT1, AGAP2, AGAP2-AS1, AGAP3, AGBL2, AGBL3, AGBL5, AGBL5-AS1, AGFG1, AGFG2, AGGF1, AGK, AGK-DT, AGL, AGMAT, AGO1, AGO2, AGO3, AGO4, AGPAT1, AGPAT3, AGPAT4, AGPAT5, AGPS, AGPS-DT,
AGR2, AGRN, AGT, AGTPBP1, AGTRAP, AGXT, AGXT2, AHCTF1, AHCY, AHCYL1, AHCYL2, AHDC1, AHI1, AHI1-DT, AHNAK, AHNAK2, AHR, AHRR, AHSA1, AHSA2P, AHSG, AICDA, AIDA, AIF1, AIFM1,
AIFM2, AIG1, AIM2, AIMP1, AIMP2, AIP, AIPL1, AIRIM, AJ003147.1, AJ009632.2, AJAP1, AJM1, AJUBA, AK2, AK3, AK4, AK4P5, AK5, AK6, AK7, AK8, AK9, AKAP1, AKAP1-DT, AKAP10,
AKAP11, AKAP12, AKAP13, AKAP17A, AKAP19, AKAP2, AKAP3, AKAP5, AKAP6, AKAP7, AKAP8, AKAP8L, AKAP9, AKIP1, AKIRIN1, AKIRIN2, AKNA, AKNAD1, AKR1A1, AKR1B1, AKR1B10, AKR1C1, AKR1C4, AKR1C6P, AKR1D1,
AKR7A2, AKT1, AKT1S1, AKT2, AKT3, AKTIP, AL008635.1, AL008718.2, AL008718.3, AL008721.2, AL008733.1, AL009181.1, AL020996.1, AL020997.2, AL021707.3, AL021707.5, AL021707.8, AL021878.2, AL022157.1, AL022311.1, AL022313.2, AL022322.1, AL022328.1, AL022328.3, AL023653.1,
AL023693.1, AL023803.3, AL023806.1, AL023881.1, AL024474.2, AL031274.1, AL031432.3, AL031593.1, AL031600.3, AL031665.2, AL031670.1, AL031773.1, AL031775.2, AL031848.1, AL033528.2, AL034349.1, AL034428.1, AL034548.1, AL035416.1, AL035420.3, AL035427.1, AL035701.1, AL049539.1, AL049597.2, AL049612.1,
AL049646.1, AL049780.1, AL049780.2, AL049796.1, AL049840.6, AL050320.1, AL050404.1, AL078581.2, AL078581.3, AL080276.2, AL096701.3, AL096799.1, AL109614.1, AL109811.4, AL109933.1, AL109945.1, AL109976.1, AL117332.1, AL117378.2, AL117379.1, AL117382.2, AL118558.3, AL121578.3, AL121672.1, AL121759.2,
AL121760.1, AL121761.1, AL121845.4, AL121894.2, AL121906.1, AL121906.2, AL121929.1, AL121944.1, AL121970.1, AL121985.1, AL121988.1, AL122023.1, AL122035.1, AL122035.2, AL132655.3, AL132711.1, AL132712.1, AL132801.1, AL132822.1, AL132857.1, AL133215.1, AL133215.3, AL133260.2, AL133304.2, AL133387.1,
AL133396.2, AL133410.1, AL133410.2, AL133453.1, AL133467.2, AL133481.1, AL133551.1, AL135818.1, AL135902.2, AL135905.1, AL135936.1, AL135999.3, AL136038.2, AL136115.1, AL136131.3, AL136141.1, AL136181.1, AL136295.2, AL136301.1, AL136307.1, AL136309.4, AL136361.1, AL136368.1, AL136376.1, AL136980.1,
AL136982.7, AL137009.1, AL137060.3, AL137779.1, AL137784.2, AL137802.1, AL137802.2, AL137856.1, AL138731.1, AL138760.1, AL138762.1, AL138831.1, AL138831.2, AL138885.2, AL138895.1, AL138899.1, AL138963.4, AL138966.2, AL138995.1, AL139035.1, AL139099.4, AL139120.1, AL139230.1, AL139246.4, AL139246.5,
AL139286.2, AL139288.1, AL139384.2, AL139412.1, AL139420.2, AL139424.1, AL139807.1, AL157387.1, AL157392.5, AL157394.1, AL157400.3, AL157400.5, AL157786.1, AL157813.1, AL157834.1, AL157904.1, AL158152.2, AL158207.2, AL158211.2, AL158801.3, AL158825.2, AL158832.1, AL158835.2, AL160004.1, AL160035.1,
AL160262.1, AL160286.3, AL160291.1, AL160313.1, AL160408.2, AL160411.1, AL160413.1, AL161421.1, AL161668.1, AL161729.1, AL161729.2, AL161756.1, AL161757.2, AL161772.1, AL161937.1, AL161938.1, AL162171.1, AL162231.2, AL162258.2, AL162311.3, AL162386.2, AL162464.1, AL162497.1, AL162591.2, AL162595.2,
AL162713.1, AL162724.1, AL163953.1, AL353597.1, AL353600.1, AL353622.2, AL353651.1, AL353699.1, AL353708.1, AL353708.3, AL353732.1, AL353747.2, AL353771.1, AL353801.1, AL353801.3, AL353803.4, AL353804.1, AL354707.1, AL354726.1, AL354861.3, AL354892.1, AL354892.2, AL354919.1, AL354919.2, AL354984.2,
AL355001.2, AL355075.3, AL355075.4, AL355076.2, AL355297.2, AL355303.1, AL355472.2, AL355472.3, AL355482.1, AL355490.2, AL355834.1, AL355870.1, AL355974.1, AL356019.1, AL356309.1, AL356310.1, AL356441.1, AL356488.2, AL356489.1, AL356652.1, AL356859.1, AL357033.1, AL357033.3, AL357054.4, AL357078.1,
AL357127.1, AL357140.2, AL357314.1, AL358075.1, AL358115.1, AL358472.4, AL358613.2, AL358781.1, AL358790.1, AL358933.1, AL359182.1, AL359232.1, AL359317.1, AL359397.1, AL359710.1, AL359711.2, AL359771.1, AL359878.1, AL359880.1, AL359915.1, AL359921.1, AL359922.2, AL360012.1, AL360181.4, AL360268.1,
AL360268.2, AL360270.3, AL365295.1, AL365356.4, AL365436.2, AL390066.1, AL390195.1, AL390294.1, AL390719.2, AL390760.1, AL390816.1, AL390816.2, AL391069.3, AL391095.1, AL392046.1, AL392086.1, AL392089.1, AL392172.1, AL442067.1, AL442125.1, AL442128.2, AL442638.1, AL445190.1, AL445288.1, AL445309.1,
AL445490.1, AL445645.1, AL445685.1, AL449266.1, AL449423.1, AL450267.1, AL450344.3, AL450468.1, AL450468.2, AL450469.1, AL450992.1, AL451042.1, AL451069.2, AL451070.1, AL451085.1, AL451127.1, AL451137.2, AL512288.1, AL512380.2, AL512506.1, AL512604.3, AL512770.1, AL512791.1, AL513165.1, AL513211.1,
AL513314.1, AL513320.1, AL513523.4, AL583722.2, AL589745.2, AL589990.1, AL590227.1, AL590714.1, AL590787.1, AL590867.1, AL591222.1, AL591845.1, AL592071.1, AL592148.3, AL592166.1, AL592295.4, AL592402.1, AL596087.3, AL596094.1, AL606537.1, AL606760.2, AL606834.2, AL627171.1, AL627230.4, AL645608.1,
AL645608.4, AL645608.8, AL645924.1, AL645939.4, AL645941.1, AL645941.3, AL662797.1, AL662844.4, AL662884.1, AL663074.1, AL672277.1, AL691403.2, AL691432.2, AL691482.3, AL731533.1, AL731577.2, AL731684.1, AL732292.2, AL732314.6, AL807740.1, AL807752.2, AL807752.3, AL807757.2, AL928654.2, ALAD,
ALAS1, ALB, ALCAM, ALDH16A1, ALDH18A1, ALDH1A2, ALDH1A3, ALDH1B1, ALDH1L1, ALDH1L2, ALDH2, ALDH3A1, ALDH3A2, ALDH3B1, ALDH3B2, ALDH5A1, ALDH6A1, ALDH7A1, ALDH9A1, ALDOA, ALDOC, ALG1, ALG10, ALG10B, ALG11,
ALG13, ALG14, ALG1L1P, ALG1L9P, ALG2, ALG3, ALG5, ALG6, ALG8, ALG9, ALKBH1, ALKBH2, ALKBH3, ALKBH3-AS1, ALKBH4, ALKBH5, ALKBH6, ALKBH7, ALKBH8, ALLC, ALMS1, ALMS1P1, ALOX12B, ALOX12P2, ALOX15B,
ALOX15P2, ALOX5, ALOX5AP, ALOXE3, ALPK1, ALPK2, ALPL, ALS2, ALX4, ALYREF, AMACR, AMBP, AMBRA1, AMD1, AMDHD1, AMDHD2, AMER1, AMER3, AMFR, AMIGO1, AMIGO2, AMMECR1, AMMECR1L, AMN, AMN1,
AMN1-AS1, AMOT, AMOTL1, AMOTL2, AMPD2, AMPD3, AMPH, AMT, AMY2A, AMZ1, AMZ2, AMZ2P1, ANAPC1, ANAPC10, ANAPC11, ANAPC13, ANAPC15, ANAPC15P2, ANAPC16, ANAPC2, ANAPC4, ANAPC5, ANAPC7, ANG, ANGEL1,
ANGEL2, ANGPT1, ANGPT2, ANGPTL1, ANGPTL2, ANGPTL6, ANGPTL8, ANK1, ANK2, ANK3, ANKAR, ANKDD1B, ANKEF1, ANKFY1, ANKH, ANKHD1, ANKIB1, ANKLE2, ANKMY1, ANKMY2, ANKRA2, ANKRD1, ANKRD10, ANKRD11, ANKRD11-AS2,
ANKRD12, ANKRD13A, ANKRD13B, ANKRD13C, ANKRD13C-DT, ANKRD13D, ANKRD16, ANKRD17, ANKRD17-DT, ANKRD18B, ANKRD19P, ANKRD2, ANKRD20A18P, ANKRD20A3P, ANKRD20A5P, ANKRD22, ANKRD23, ANKRD24, ANKRD26, ANKRD26P4, ANKRD27, ANKRD28, ANKRD29, ANKRD31, ANKRD33B,
ANKRD34A, ANKRD34C-AS1, ANKRD36, ANKRD36B, ANKRD36BP1, ANKRD36BP2, ANKRD36C, ANKRD37, ANKRD39, ANKRD40, ANKRD40CL, ANKRD42, ANKRD42-DT, ANKRD44, ANKRD46, ANKRD49, ANKRD50, ANKRD52, ANKRD53, ANKRD54, ANKRD55, ANKRD55-AS1, ANKRD6, ANKRD60, ANKRD62,
ANKRD65, ANKRD7, ANKRD9, ANKS1A, ANKS1B, ANKS3, ANKS4B, ANKS6, ANKUB1, ANKZF1, ANLN, ANO10, ANO3, ANO4, ANO6, ANO7, ANO8, ANO9, ANP32A, ANP32B, ANP32E, ANTKMT, ANTXR1, ANTXR2, ANXA1,
ANXA10, ANXA11, ANXA13, ANXA2, ANXA2R, ANXA2R-AS1, ANXA4, ANXA5, ANXA6, ANXA7, AOAH, AOC4P, AOPEP, AOX1, AOX2P, AP000233.2, AP000254.2, AP000347.2, AP000350.5, AP000431.2, AP000432.1, AP000477.1, AP000692.1, AP000757.2, AP000769.2,
AP000781.1, AP000786.1, AP000808.1, AP000842.1, AP000864.1, AP000866.6, AP000892.1, AP000893.2, AP000911.1, AP000936.1, AP000944.1, AP001025.1, AP001046.1, AP001062.2, AP001107.3, AP001107.4, AP001107.5, AP001160.2, AP001160.3, AP001178.1, AP001178.3, AP001180.2, AP001189.4, AP001189.5, AP001266.1,
AP001267.1, AP001267.2, AP001267.4, AP001269.4, AP001363.2, AP001372.1, AP001412.1, AP001432.1, AP001437.1, AP001439.1, AP001442.1, AP001453.1, AP001469.3, AP001486.2, AP001496.1, AP001619.1, AP001619.2, AP001625.2, AP001628.1, AP001652.1, AP001781.1, AP001880.2, AP001922.6, AP001972.4, AP002358.1,
AP002360.2, AP002433.1, AP002478.2, AP002761.2, AP002761.4, AP002770.1, AP002856.2, AP003031.1, AP003064.1, AP003064.2, AP003068.1, AP003119.1, AP003119.3, AP003128.1, AP003306.1, AP003354.2, AP003392.4, AP003396.3, AP003419.2, AP003419.3, AP003973.2, AP004609.3, AP005131.1, AP005131.2, AP005137.2,
AP005203.1, AP005329.3, AP005432.2, AP005436.1, AP005436.2, AP005482.2, AP005899.1, AP006287.2, AP006295.1, AP006621.4, AP1AR, AP1B1, AP1G1, AP1G2, AP1M1, AP1S1, AP1S2, AP1S3, AP2A1, AP2A2, AP2B1, AP2M1, AP2S1, AP3B1, AP3B2,
AP3D1, AP3M1, AP3M2, AP3S1, AP3S2, AP4B1, AP4E1, AP4M1, AP4S1, AP5B1, AP5M1, AP5S1, AP5Z1, APAF1, APBA1, APBA2, APBA3, APBB1, APBB1IP, APBB2, APBB3, APC, APC2, APCDD1, APEH,
APELA, APEX1, APEX2, APH1A, APH1B, API5, APIP, APLF, APLP1, APLP2, APMAP, APOA1, APOA2, APOA5, APOB, APOBEC3A, APOBEC3B, APOBEC3C, APOBEC3D, APOBR, APOC1, APOC2, APOC3, APOD, APOE,
APOF, APOH, APOL1, APOL2, APOL3, APOLD1, APOM, APOO, APOOL, APP, APP-DT, APPBP2, APPL1, APPL2, APRG1, APRT, APTR, APTX, AQP11, AQP3, AQP4-AS1, AQP6, AQP7, AQR, AR,
ARAF, ARAP1, ARAP2, ARAP2-AS1, ARAP3, ARB2A, AREG, AREL1, ARF1, ARF3, ARF4, ARF5, ARF6, ARFGAP1, ARFGAP2, ARFGAP3, ARFGEF1, ARFGEF1-DT, ARFGEF2, ARFIP1, ARFIP2, ARFRP1, ARG1, ARG2, ARGLU1,
ARHGAP1, ARHGAP10, ARHGAP11A, ARHGAP11B-DT, ARHGAP12, ARHGAP15, ARHGAP17, ARHGAP18, ARHGAP19, ARHGAP19-SLIT1, ARHGAP20, ARHGAP21, ARHGAP22, ARHGAP23, ARHGAP24, ARHGAP25, ARHGAP26, ARHGAP27, ARHGAP27P1-BPTFP1-KPNA2P3, ARHGAP28, ARHGAP29, ARHGAP30, ARHGAP31, ARHGAP31-AS1, ARHGAP32,
ARHGAP33, ARHGAP4, ARHGAP40, ARHGAP42, ARHGAP42-AS1, ARHGAP44, ARHGAP45, ARHGAP5, ARHGAP6, ARHGAP8, ARHGAP9, ARHGDIA, ARHGDIB, ARHGDIG, ARHGEF1, ARHGEF10, ARHGEF11, ARHGEF12, ARHGEF16, ARHGEF17, ARHGEF17-AS1, ARHGEF18, ARHGEF19, ARHGEF2, ARHGEF2-AS1,
ARHGEF2-AS2, ARHGEF25, ARHGEF26, ARHGEF26-AS1, ARHGEF28, ARHGEF3, ARHGEF37, ARHGEF38, ARHGEF39, ARHGEF4, ARHGEF4-AS1, ARHGEF40, ARHGEF5, ARHGEF6, ARHGEF7, ARHGEF7-AS2, ARHGEF9, ARID1A, ARID1B, ARID2, ARID3A, ARID3B, ARID3C, ARID4A, ARID4B,
ARID5A, ARID5B, ARIH1, ARIH2, ARK2C, ARK2N, ARL1, ARL11, ARL13B, ARL14EP, ARL14EPP1, ARL15, ARL16, ARL2, ARL2-SNX15, ARL2BP, ARL3, ARL4A, ARL4C, ARL4D, ARL5A, ARL5B, ARL6, ARL6IP1, ARL6IP4,
ARL6IP5, ARL6IP6, ARL8B, ARLN, ARMC1, ARMC10, ARMC12, ARMC2, ARMC5, ARMC6, ARMC7, ARMC8, ARMC9, ARMCX2, ARMCX4, ARMCX5, ARMCX5-GPRASP2, ARMCX6, ARMH1, ARMH3, ARMH4, ARNT, ARNT2, ARPC1A, ARPC1B,
ARPC2, ARPC3, ARPC4, ARPC4-TTLL3, ARPC5, ARPC5L, ARPIN, ARPIN-AP3S2, ARPP19, ARPP21, ARRB1, ARRB2, ARRDC1, ARRDC1-AS1, ARRDC2, ARRDC3, ARRDC3-AS1, ARRDC4, ARSA, ARSB, ARSD, ARSF, ARSG, ARSK, ART4,
ART5, ARTN, ARV1, ARX, AS3MT, ASAH1, ASAH2, ASAH2B, ASAP1, ASAP2, ASAP3, ASB1, ASB15-AS1, ASB16, ASB16-AS1, ASB2, ASB4, ASB5, ASB6, ASB7, ASB8, ASB9, ASCC1, ASCC2, ASCC3,
ASCL1, ASCL3, ASF1A, ASF1B, ASGR1, ASGR2, ASH1L, ASH2L, ASIC1, ASIC2, ASIC3, ASL, ASNS, ASNSD1, ASPG, ASPH, ASPHD1, ASPHD2, ASPNAT, ASPSCR1, ASRGL1, ASTE1, ASTL, ASTN2, ASXL1
